NTSR1 (Homo sapiens): relations recorded in curated interaction databases

NTSR1 interacts with ACKR2 (BioGRID) [PMID 33961781]; ADGRE5 (BioGRID) [PMID 33961781]; ALG8 (BioGRID) [PMID 33961781]; ARL10 (BioGRID) [PMID 33961781]; ARRB2 (HPRD) [PMID 11279203]; ATP12A (BioGRID) [PMID 33961781]; ATP1A3 (BioGRID) [PMID 33961781]; ATP2A3 (BioGRID) [PMID 33961781]; ATP5F1A (BioGRID) [PMID 33961781]; ATP5F1B (BioGRID) [PMID 33961781]; ATP5F1C (BioGRID) [PMID 33961781]; ATP5ME (BioGRID) [PMID 33961781]; ATP5PB (BioGRID) [PMID 33961781]; ATP5PF (BioGRID) [PMID 33961781]; B4GALT3 (BioGRID) [PMID 33961781]; CERS6 (BioGRID) [PMID 33961781]; CLEC2D (BioGRID) [PMID 33961781]; CLEC4E (BioGRID) [PMID 33961781]; DPP9 (BioGRID) [PMID 33961781]; DRD2 (IntAct) [PMID 23624386]; ELOVL2 (BioGRID) [PMID 33961781]; FFAR1 (BioGRID) [PMID 33961781]; FITM2 (BioGRID) [PMID 33961781]; GNAI1 (IntAct) [PMID 31243364]; GNB1 (IntAct) [PMID 31243364].
NTSR1 interacts with GNG2 (IntAct) [PMID 31243364]; GPR182 (BioGRID) [PMID 33961781]; GPR50 (BioGRID) [PMID 33961781]; GPR89A (BioGRID) [PMID 33961781]; GPR89B (BioGRID) [PMID 33961781]; H1-2 (BioGRID) [PMID 33961781]; H2BC5 (BioGRID) [PMID 33961781]; HLA-B (BioGRID) [PMID 33961781]; HLA-C (BioGRID) [PMID 33961781]; KLRB1 (BioGRID) [PMID 33961781]; KLRD1 (BioGRID) [PMID 33961781]; LACRT (BioGRID) [PMID 33961781]; LDLRAD1 (BioGRID) [PMID 33961781]; LGALS9 (BioGRID) [PMID 33961781]; LMBRD2 (BioGRID) [PMID 33961781]; MCUR1 (BioGRID) [PMID 33961781]; MFSD4A (BioGRID) [PMID 33961781]; MT-CO1 (BioGRID) [PMID 33961781]; MT-ND5 (BioGRID) [PMID 33961781]; NTS (IntAct/DIP/BioGRID/HPRD) [PMID 11559354, 17620610]; P2RY8 (BioGRID) [PMID 33961781]; PKD2 (BioGRID) [PMID 33961781]; QNG1 (BioGRID) [PMID 33961781]; RAMP3 (BioGRID) [PMID 33961781]; SCAMP2 (BioGRID) [PMID 33961781].
NTSR1 interacts with SCN3B (BioGRID) [PMID 33961781]; SLC1A1 (BioGRID) [PMID 33961781]; SLC30A5 (BioGRID) [PMID 33961781]; SLC30A6 (BioGRID) [PMID 33961781]; SLC6A8 (BioGRID) [PMID 33961781]; SPPL2B (BioGRID) [PMID 33961781]; SURF4 (BioGRID) [PMID 33961781]; TMEM161B (BioGRID) [PMID 33961781]; TMEM184A (BioGRID) [PMID 33961781]; TNFSF18 (BioGRID) [PMID 33961781]; TOP3B (BioGRID) [PMID 35748872]; TSPAN5 (BioGRID) [PMID 33961781]; VIPR1 (BioGRID) [PMID 33961781]; VIPR2 (BioGRID) [PMID 33961781]; VIRMA (BioGRID) [PMID 29507755]; ZACN (BioGRID) [PMID 33961781]; ZXDB (BioGRID) [PMID 33961781].